blood vessel endothelial cell migration
Sus scrofa, Gene Ontology annotations

The orderly movement of an endothelial cell into the extracellular matrix in order to form new blood vessels during angiogenesis.

Identifier: GO:0043534
Parent terms: is a endothelial cell migration
Child terms with annotated genes: cell migration involved in sprouting angiogenesis (15)
Aspect: biological process
Evidence codes: IEA electronic annotation

Genes annotated directly (3):
- EMP2 (epithelial membrane protein 2): involved in, IEA
- MYH9 (myosin heavy chain 9): involved in, IEA
- SOX18 (SRY-box transcription factor 18): involved in, IEA

Further genes annotated to more specific terms (15):
- GREM1 (gremlin 1, DAN family BMP antagonist)
- MICALL1 (MICAL like 1)
- GPLD1 (glycosylphosphatidylinositol specific phospholipase D1)
- CLEC14A (C-type lectin domain containing 14A)
- NRP1 (neuropilin 1)
- MIA3 (MIA SH3 domain ER export factor 3)
- VEGFA (vascular endothelial growth factor A)
- SLIT2 (slit guidance ligand 2)
- ADTRP (androgen dependent TFPI regulating protein)
- PIK3R3 (phosphoinositide-3-kinase regulatory subunit 3)
- EFNB2 (ephrin B2)
- SRF (serum response factor)
- ROBO1 (roundabout guidance receptor 1)
- EHD4 (EH domain containing 4)
- EPHB4 (EPH receptor B4)
